Organism: Saccharomyces cerevisiae S288C
Source: Alliance of Genome Resources disease annotations
Evidence codes: IEA electronic annotation

Associated genes (4):
- GCY1 (glycerol 2-dehydrogenase (NADP(+)) GCY1): implicated via orthology, IEA based on AKR1D1 (Hsa)
- GRE3 (trifunctional aldehyde reductase/xylose reductase/glucose 1-dehydrogenase (NADP(+))): implicated via orthology, IEA based on AKR1D1 (Hsa)
- YJR096W (aldo-keto reductase superfamily protein): implicated via orthology, IEA based on AKR1D1 (Hsa)
- YPR1 (trifunctional aldehyde reductase/carbonyl reductase (NADPH)/glucose 1-dehydrogenase (NADP(+)) YPR1): implicated via orthology, IEA based on AKR1D1 (Hsa)

Disease: congenital bile acid synthesis defect 2
A congenital bile acid synthesis defect characterized by rapid progession of severe cholestatic liver disease, decreased levels of chenodeoxycholic acid and cholic acid in the serum and urine, and malabsorption of fat and fat-soluble vitamins that has material basis in homozygous or compound heterozygous mutation in the AKR1D1 gene on chromosome 7q33.
Identifier: DOID:0111069
Synonyms: AKR1D1-RELATED CONDITION; AKR1D1-RELATED DISORDERS; Bile acid synthesis defect, congenital, 2; CBAS2; cholestasis with delta(4)-3-oxosteroid 5-beta-reductase deficiency; congenital bile acid synthesis defect type 2 (CBAS2)
Parent terms: is a congenital bile acid synthesis defect
